Set: PMC7100912-EMS85677-supplement-Suppl Tables 1 8.xlsx-Table 6-Supplementary Table 6 Nanostring Gene Expression Profiling Of Memory T Cells Transduced With BHLHE40 BHLHE40
Species: Homo sapiens
Database: Enrichr library Rummagene transcription factors
Study: PMC7100912
Set type: gene sets mined from supplementary tables of open-access papers
Resource: https://rummagene.com/

Genes (615):
ABCB1, ABCF1, ABL1, ADA, AHR, AICDA, AIRE, ALAS1, APP, ARG1, ARG2, ARHGDIB, ATG10, ATG12, ATG16L1, ATG5, ATG7, ATM, B2M, B3GAT1, BATF, BATF3, BAX, BCAP31, BCL10,
BCL2, BCL2L11, BCL3, BCL6, BID, BLNK, BST1, BST2, BTK, BTLA, C1QA, C1QB, C1QBP, C1R, C1S, C2, C3, C4BPA, C5, C6, C7, C8A, C8B, C8G, C9,
CAMP, CARD9, CASP1, CASP2, CASP3, CASP8, CCL11, CCL13, CCL15, CCL18, CCL19, CCL2, CCL20, CCL22, CCL23, CCL24, CCL26, CCL3, CCL3L1, CCL3L3, CCL4, CCL4L1, CCL4L2, CCL5, CCL7,
CCL8, CCND3, CCR1, CCR10, CCR2, CCR5, CCR6, CCR7, CCR8, CCRL2, CD14, CD160, CD163, CD164, CD19, CD1D, CD2, CD209, CD22, CD24, CD244, CD247, CD27, CD274, CD276,
CD28, CD34, CD36, CD3D, CD3E, CD4, CD40, CD40LG, CD44, CD46, CD48, CD5, CD53, CD55, CD59, CD6, CD7, CD70, CD74, CD79A, CD79B, CD80, CD81, CD82, CD83,
CD86, CD8A, CD8B, CD8B2, CD9, CD96, CD99, CDH5, CDKN1A, CEACAM1, CEACAM21, CEACAM5, CEACAM6, CEACAM7, CEBPB, CFB, CFD, CFH, CFI, CFP, CHUK, CIITA, CISH, CLEC4A, CLEC4E,
CLEC5A, CLEC6A, CLEC7A, CLU, CMKLR1, CR1, CR1L, CR2, CRADD, CSF1, CSF1R, CSF2, CSF2RB, CSF3R, CTNNB1, CTSC, CTSG, CTSS, CUL9, CX3CL1, CX3CR1, CXCL1, CXCL10, CXCL11, CXCL12,
CXCL13, CXCL2, CXCL3, CXCL9, CXCR1, CXCR2, CXCR3, CXCR4, CXCR6, CYBB, DEFB1, DEFB103A, DEFB103B, DEFB4A, DEFB4B, DPP4, DUSP4, EBI3, EDNRB, EEF1G, EGR1, EGR2, ELP1, ENTPD1, EOMES,
ETS1, FADD, FAS, FCER1A, FCER1G, FCGR2A, FCGR2B, FCGR2C, FCGRT, FKBP5, FN1, FOXP3, FYN, G6PD, GAPDH, GATA3, GBP1, GBP2, GBP3, GBP5, GFI1, GP1BB, GPI, GPR183, GUSB,
GZMA, GZMB, GZMH, GZMK, HAMP, HAVCR2, HFE, HLA-DMA, HLA-DMB, HLA-DOB, HLA-DQA1, HLA-DQA2, HLA-DQB1, HLA-DQB2, HLA-DRA, HLA-DRB1, HLA-DRB3, HLA-DRB4, HLA-DRB5, HPRT1, HRAS, ICAM1, ICAM2, ICAM4, ICAM5,
ICOS, ICOSLG, IDO1, IFI35, IFIH1, IFIT2, IFITM1, IFITM3, IFNA1, IFNA10, IFNA13, IFNA14, IFNA16, IFNA17, IFNA2, IFNA21, IFNA4, IFNA5, IFNA6, IFNA7, IFNA8, IFNAR1, IFNAR2, IFNB1, IFNG,
IFNGR1, IFNL1, IFNL2, IFNL3, IGF2R, IKBKB, IKBKE, IKBKG, IKZF1, IKZF2, IKZF3, IL10, IL10RA, IL11RA, IL12A, IL12B, IL12RB1, IL13, IL13RA1, IL15, IL16, IL17A, IL17B, IL17F, IL18,
IL18R1, IL18RAP, IL19, IL1A, IL1B, IL1R1, IL1R2, IL1RAP, IL1RN, IL2, IL20, IL21, IL21R, IL22, IL22RA2, IL23A, IL23R, IL27, IL2RA, IL2RB, IL2RG, IL3, IL33R, IL36R, IL4,
IL4R, IL5, IL6, IL6R, IL6ST, IL7, IL7R, IL9, ILF3, IRAK1, IRAK2, IRAK3, IRAK4, IRF1, IRF3, IRF4, IRF5, IRF7, IRF8, IRGM, ITGA2B, ITGA4, ITGA5, ITGA6, ITGAE,
ITGAL, ITGAM, ITGAX, ITGB1, ITGB2, ITLN1, ITLN2, JAK1, JAK2, JAK3, KCNJ2, KIR2DL1, KIR2DL2, KIR2DL3, KIR2DL4, KIR2DL5A, KIR2DL5B, KIR2DP1, KIR2DS1, KIR2DS2, KIR2DS3, KIR2DS4, KIR2DS5, KIR3DL1, KIR3DL2,
KIR3DL3, KIR3DP1, KIR3DS1, KIT, KLRB1, KLRC1, KLRC2, KLRC4, KLRC4-KLRK1, KLRD1, KLRG1, KLRG2, KLRK1, LAG3, LAIR1, LAIR2, LAMP3, LCK, LCP2, LEF1, LGALS3, LIF, LILRA1, LILRA2, LILRA3,
LILRA4, LILRA5, LILRA6, LILRB1, LILRB2, LILRB5, LITAF, LTA, LTB4R, LTB4R2, LTBR, LTF, LY96, MAF, MALT1, MAP4K1, MAP4K2, MAP4K4, MAPK1, MAPK11, MAPK14, MAPKAPK2, MARCO, MASP1, MASP2,
MBL2, MBP, MCL1, MIF, MME, MNDA, MR1, MRC1, MS4A1, MSR1, MUC1, MX1, MX2, MYD88, NCAM1, NCF4, NCR1, NFATC1, NFATC2, NFATC3, NFIL3, NFKB1, NFKB2, NFKBIA, NFKBIZ,
NLRP3, NOD1, NOD2, NOS2, NOTCH1, NOTCH2, NT5E, OAZ1, PAX5, PDCD1, PDCD1LG2, PDCD2, PDGFB, PDGFRB, PECAM1, PIGR, PLA2G2A, PLA2G2E, PLAU, PLAUR, PML, POLR1B, POLR1G, POLR2A, POU2F2,
PPARG, PPBP, PPIA, PRDM1, PRF1, PRKCD, PSG1, PSG3, PSG4, PSG6, PSG7, PSG8, PSG9, PSMB10, PSMB5, PSMB7, PSMB8, PSMB9, PSMC2, PSMD7, PTAFR, PTGER4, PTGS2, PTK2, PTPN2,
PTPN22, PTPN6, PYCARD, PYHIN1, RAF1, RAG1, RAG2, RELA, RELB, RORC, RPL19, RTRAF, RUNX1, S100A8, S100A9, S1PR1, SDHA, SELE, SELL, SELPLG, SERPING1, SH2D1A, SIGIRR, SKI, SLAMF1,
SLAMF6, SLAMF7, SLC2A1, SMAD3, SMAD5, SOCS1, SOCS3, SPP1, SRC, STAT1, STAT2, STAT3, STAT4, STAT5A, STAT5B, STAT6, STING1, SYK, TAGAP, TAL1, TAP1, TAP2, TAPBP, TBK1, TBP,
TBX21, TCF4, TCF7, TFRC, TGFB1, TGFBI, TGFBR1, TGFBR2, THY1, TICAM1, TIGIT, TIRAP, TLR1, TLR2, TLR3, TLR4, TLR5, TLR7, TLR8, TLR9, TNF, TNFAIP3, TNFAIP6, TNFRSF10A, TNFRSF10B,
TNFRSF10C, TNFRSF10D, TNFRSF11A, TNFRSF13B, TNFRSF13C, TNFRSF14, TNFRSF17, TNFRSF1B, TNFRSF4, TNFRSF8, TNFRSF9, TNFSF10, TNFSF11, TNFSF12, TNFSF12-TNFSF13, TNFSF13B, TNFSF15, TNFSF4, TNFSF8, TOLLIP, TP53, TRAF1, TRAF2, TRAF3, TRAF4,
TRAF5, TRAF6, TUBB, TYK2, UBE2L3, UBE2L5, VCAM1, VTN, XBP1, XCL1, XCL2, XCR1, ZAP70, ZBTB16, ZEB1
